microRNA set: negative regulation of histone H2A K63-linked ubiquitination (GO:1901315)
Species: Homo sapiens
Database: miEAA, GO Annotations indirect mature

microRNAs (87):
hsa-miR-6126, hsa-miR-215-5p, hsa-miR-7854-3p, hsa-let-7b-5p, hsa-miR-124-3p, hsa-miR-143-5p, hsa-miR-4773, hsa-miR-92a-3p, hsa-miR-3944-5p, hsa-miR-4682, hsa-miR-6842-5p, hsa-miR-4501, hsa-miR-3196, hsa-miR-4749-5p, hsa-miR-93-5p, hsa-miR-1264, hsa-miR-106b-5p, hsa-miR-4420, hsa-miR-6787-5p, hsa-miR-22-3p, hsa-miR-4725-3p, hsa-miR-195-5p, hsa-miR-3154, hsa-miR-3179, hsa-miR-15a-5p,
hsa-miR-1304-3p, hsa-miR-708-3p, hsa-miR-4424, hsa-miR-28-5p, hsa-miR-181b-3p, hsa-miR-4313, hsa-miR-1-3p, hsa-miR-20a-5p, hsa-miR-6816-5p, hsa-miR-3186-5p, hsa-miR-4493, hsa-miR-335-5p, hsa-miR-3680-5p, hsa-miR-6798-5p, hsa-miR-4279, hsa-miR-1908-5p, hsa-miR-6856-3p, hsa-miR-15b-5p, hsa-miR-18a-3p, hsa-miR-6132, hsa-miR-3619-3p, hsa-miR-3185, hsa-miR-6805-5p, hsa-miR-6836-5p, hsa-miR-7110-5p,
hsa-miR-519d-3p, hsa-miR-192-5p, hsa-miR-93-3p, hsa-miR-21-5p, hsa-miR-125a-5p, hsa-miR-6887-3p, hsa-miR-663a, hsa-miR-27a-3p, hsa-let-7e-5p, hsa-miR-3180-3p, hsa-miR-16-5p, hsa-miR-3180, hsa-miR-30a-5p, hsa-miR-1909-3p, hsa-miR-6732-5p, hsa-miR-605-3p, hsa-miR-6722-3p, hsa-miR-5687, hsa-miR-542-3p, hsa-miR-6769a-3p, hsa-miR-615-3p, hsa-miR-193b-3p, hsa-miR-3943, hsa-miR-20b-5p, hsa-miR-181b-2-3p,
hsa-miR-27b-3p, hsa-miR-629-3p, hsa-miR-149-5p, hsa-miR-6752-5p, hsa-miR-484, hsa-miR-331-3p, hsa-miR-583, hsa-miR-4706, hsa-miR-4504, hsa-miR-17-5p, hsa-miR-4271, hsa-miR-6780b-5p
